Organism: Xenopus tropicalis
Source: Gene Ontology annotations
Aspect: biological process
Evidence codes: IBA biological aspect of ancestor

Genes annotated directly (1):
- tnip2 (TNFAIP3 interacting protein 2): involved in, IBA

GO term: toll-like receptor 2 signaling pathway
The series of molecular signals initiated by a ligand binding to toll-like receptor 2.
Identifier: GO:0034134
Synonyms: TLR2 signaling pathway; toll-like receptor 2 signalling pathway
Parent terms: is a cell surface toll-like receptor signaling pathway
